# determination of pancreatic left/right asymmetry

Organism: Danio rerio
Source: Gene Ontology annotations
Aspect: biological process
Evidence codes: IGI genetic interaction; IMP mutant phenotype

Determination of the asymmetric location of the pancreas with respect to the left and right halves of the organism.

Genes annotated directly (14):
- atr (ATR checkpoint kinase): acts upstream of or within, IMP PMID:26908596
- dld (deltaD): acts upstream of or within, IMP PMID:24930722
- fgfr2 (fibroblast growth factor receptor 2): acts upstream of or within, IMP PMID:21747958
- foxc1a (forkhead box C1a): acts upstream of or within, IGI with ZFIN:ZDB-GENO-220516-2 PMID:33530637
- foxc1b (forkhead box C1b): acts upstream of or within, IGI with ZFIN:ZDB-GENO-220516-2 PMID:33530637
- grk5l (G protein-coupled receptor kinase 5 like): acts upstream of or within, IMP PMID:27618959
- ikzf5 (IKAROS family zinc finger 5): acts upstream of or within, IMP PMID:23499657
- man1a2 (mannosidase, alpha, class 1A, member 2): acts upstream of or within, IMP PMID:33192543
- myo1d (myosin 1D): involved in, IMP PMID:29769531
- nphp4 (nephronophthisis 4): acts upstream of or within, IMP PMID:22550138
- odad3 (outer dynein arm docking complex subunit 3): acts upstream of or within, IMP PMID:25192045
- rargb (retinoic acid receptor, gamma b): acts upstream of or within, IMP PMID:22982668
- septin6 (septin 6): acts upstream of or within, IMP PMID:24469395
- spaw (southpaw): acts upstream of or within, IMP PMID:12702646; IMP PMID:24212328

Identifier: GO:0035469
Parent terms: is a determination of left/right symmetry; part of pancreas development
